Organism: Xenopus tropicalis
Source: Alliance of Genome Resources disease annotations
Evidence codes: IEA electronic annotation

Associated genes (1):
- dnm1l (dynamin 1-like): implicated via orthology, IEA based on DNM1L (Hsa)

Disease: optic atrophy 5
An optic atrophy characterized by degeneration of retinal ganglion cells resulting in slowly progressive visual loss with variable onset from the first to third decades that has material basis in heterozygous of mutation in DNM1L on chromosome 12p11.21.
Identifier: DOID:0111438
Synonyms: OPA5
Parent terms: is a autosomal dominant disease; is a Hereditary Optic Atrophies
